Organism: Homo sapiens
Source: Harmonizome dataset GO Biological Process Annotations 2023
Set type: biological process
Association: gene-biological process associations from curated gene annotations
Measurement: association by literature curation

Genes (18):
CAV1, CGAS, COLEC12, DHX9, FLOT1, IFIH1, IFIT1, IFNB1, MAVS, MUL1, NPM1, PDE12, PQBP1, RALB, RIGI, RIOK3, STING1, ZCCHC3

Set: cellular response to dsRNA
Any process that results in a change in state or activity of a cell (in terms of movement, secretion, enzyme production, gene expression, etc.) as a result of a double-stranded RNA stimulus. (Gene Ontology, GO_0071359)
Link: http://amigo.geneontology.org/amigo/term/GO_0071359
